N-acetylgalactosaminyl-proteoglycan 3-beta-glucuronosyltransferase activity
Drosophila melanogaster, Gene Ontology annotations

Catalysis of the reaction: N-acetyl-beta-D-galactosaminyl-(1,4)-beta-D-glucuronosyl-proteoglycan + UDP-alpha-D-glucuronate = beta-D-glucuronosyl-(1,3)-N-acetyl-beta-D-galactosaminyl-(1,4)-beta-D-glucuronosyl-proteoglycan + UDP.

Identifier: GO:0050510
Synonyms: N-acetylgalactosaminyl-proteoglycan 3-b-glucuronosyltransferase activity
Parent terms: is a glucuronosyltransferase activity
Aspect: molecular function
Evidence codes: IBA biological aspect of ancestor; ISS sequence or structural similarity

Genes annotated directly (2):
- Chpf (Chondroitin polymerizing factor): enables, ISS
- Chsy (Chondroitin sulfate synthase): enables, ISS; IBA
